Organism: Homo sapiens
Source: Enrichr library Jensen COMPARTMENTS
Set type: proteins located in a subcellular compartment
Resource: http://compartments.jensenlab.org/

Genes (14):
ANKLE1 LBR LEMD2 LEMD3 MAJIN P2RX1 P2RX2 P2RX3 P2RX4 P2RX5 P2RX6 P2RX7 SUN1 TMEM43

Gene set: Intrinsic component of nuclear inner membrane
